Memory B Cell CL0000787
Homo sapiens, Enrichr library Azimuth Cell Types 2021

Set type: marker genes of a cell type
Resource: https://azimuth.hubmapconsortium.org/

Genes (10):
AIM2, BANK1, CD79A, COCH, LINC01781, MS4A1, RALGPS2, SSPN, TEX9, TNFRSF13C
